myosin II complex
Caenorhabditis elegans, Gene Ontology annotations

A myosin complex containing two class II myosin heavy chains, two myosin essential light chains and two myosin regulatory light chains. Also known as classical myosin or conventional myosin, the myosin II class includes the major muscle myosin of vertebrate and invertebrate muscle, and is characterized by alpha-helical coiled coil tails that self assemble to form a variety of filament structures.

Identifier: GO:0016460
Parent terms: is a myosin complex
Child terms with annotated genes: muscle myosin complex (4)
Aspect: cellular component
Evidence codes: IBA biological aspect of ancestor; ISS sequence or structural similarity

Genes annotated directly (1):
- nmy-2 (Myosin-11): part of, IBA; ISS PMID:8684486

Genes annotated directly: part of, IBA (17):
nmy-1 mlc-2 myo-2 mlc-5 mlc-1 unc-54 mlc-4 mlc-7 myo-5 myo-3 myo-1 nmy-3 mlc-6 myo-6 hcp-2 C18C4.7 cal-7

Further genes annotated to more specific terms (1):
mlc-3
